Autoinflammation, Immune Dysregulation, and Eosinophilia
Homo sapiens, Rat Genome Database disease ontology annotations

Identifier: DOID:9006876
Synonyms: AIIDE; atopic dermatitis, enteritis, colitis, and eosinophilia; JAK1-related condition
Parent terms: is a primary immunodeficiency disease; is a Eosinophilia; is a Hereditary Autoinflammatory Diseases
Evidence codes: IAGP association of genotype and phenotype; ISO sequence orthology

Genes annotated directly (2):
- JAK1 (Janus kinase 1): IAGP from ClinVar; IAGP from OMIM; IAGP from ClinVar PMID:25352124; 2 more
- COL9A3 (collagen type IX alpha 3 chain): ISO from OMIA PMID:11024291
